Organism: Homo sapiens
Source: Enrichr library DSigDB
Set type: genes related to a drug: targets, kinase assay hits, perturbation signatures and literature links
Resource: http://tanlab.ucdenver.edu/DSigDB/DSigDBv1.0/

Genes (17):
- CYP2C9 (cytochrome P450 family 2 subfamily C member 9)
- CYP3A4 (cytochrome P450 family 3 subfamily A member 4)
- CYP1A2 (cytochrome P450 family 1 subfamily A member 2)
- CYP1A1 (cytochrome P450 family 1 subfamily A member 1)
- CYP2C19 (cytochrome P450 family 2 subfamily C member 19)
- CYP2D6 (cytochrome P450 family 2 subfamily D member 6 (gene/pseudogene))
- THRB (thyroid hormone receptor beta)
- NFE2L2 (NFE2 like bZIP transcription factor 2)
- CYB5A (cytochrome b5 type A)
- CYP2B6 (cytochrome P450 family 2 subfamily B member 6)
- CYP2A6 (cytochrome P450 family 2 subfamily A member 6)
- CYP1B1 (cytochrome P450 family 1 subfamily B member 1)
- CYP2E1 (cytochrome P450 family 2 subfamily E member 1)
- CYP2C8 (cytochrome P450 family 2 subfamily C member 8)
- ESR1 (estrogen receptor 1)
- AHR (aryl hydrocarbon receptor)
- NR1I2 (nuclear receptor subfamily 1 group I member 2)

Gene list: Solvent Yellow-?14 CTD 00001132
